microRNA set: KCNH2
Species: Homo sapiens
Database: miEAA, miRTarBase mature

microRNAs (49):
hsa-miR-4723-5p, hsa-miR-4434, hsa-miR-4525, hsa-miR-328-3p, hsa-miR-4498, hsa-miR-4647, hsa-miR-4768-3p, hsa-miR-1286, hsa-miR-7106-5p, hsa-miR-133a-3p, hsa-miR-637, hsa-miR-762, hsa-miR-6825-5p, hsa-miR-3139, hsa-miR-4516, hsa-miR-1253, hsa-miR-4662b, hsa-miR-6814-5p, hsa-miR-28-5p, hsa-miR-4418, hsa-miR-4426, hsa-miR-5787, hsa-miR-34a-5p, hsa-miR-4731-5p, hsa-miR-4505,
hsa-miR-6870-5p, hsa-miR-7-5p, hsa-miR-765, hsa-miR-1288-3p, hsa-miR-6085, hsa-miR-7111-5p, hsa-miR-1205, hsa-miR-5703, hsa-miR-133b, hsa-miR-335-5p, hsa-miR-4665-5p, hsa-miR-873-5p, hsa-miR-5010-5p, hsa-miR-4492, hsa-miR-509-3-5p, hsa-miR-708-5p, hsa-miR-4281, hsa-miR-509-5p, hsa-miR-4722-5p, hsa-miR-5001-5p, hsa-miR-1275, hsa-miR-4446-3p, hsa-miR-625-5p, hsa-miR-5698
